# negative regulation of neuron differentiation

Organism: Homo sapiens
Source: miEAA, miRPathDB GO Biological process mature

microRNAs (13):
- hsa-miR-128-1-5p
- hsa-miR-128-2-5p
- hsa-miR-625-5p
- hsa-miR-29a-3p
- hsa-miR-765
- hsa-miR-9-5p
- hsa-miR-223-3p
- hsa-miR-1181
- hsa-miR-1-3p
- hsa-miR-200c-3p
- hsa-miR-126-3p
- hsa-miR-21-5p
- hsa-miR-145-5p
